Gene list: TCF3_ENCODE
Species: Homo sapiens
Database: Enrichr library ENCODE and ChEA Consensus TFs from ChIP-X
Set type: target genes near binding peaks of a transcription factor in ChIP experiments

Genes (840):
RUNX1, GSDMD, MAF1, UBE2D3, ARFRP1, SLC48A1, E2F2, CARHSP1, STRN3, ZEB1, PFN1, MCRIP2, NABP1, PKD1, EXOSC8, AARS2, MIR762, CD82, DCAF5, KLC1, PDE8A, MYSM1, PSAP, ME2, HSP90AA1,
NBEAL2, PBXIP1, TUBA4A, DNAJB1, MACROH2A1, PICK1, STMN1, FOXRED2, RAB5B, ITGAV, USP15, FUS, HS6ST1, ODC1, HES6, DSTYK, TRIP12, DNAJA2, DCLRE1C, EGR2, FKBP2, TAS1R1, CAPRIN1, SYT12, RPL36,
DDX5, TMEM120B, STXBP5, FOXO3, NPAS4, HEATR5A, GALNT6, TSC22D4, CCNE2, RRAGD, UGCG, TPMT, SUMO3, PLEKHA7, CDK9, IQSEC1, COXFA4, GALK1, ADGRE5, PPP3CA, P4HA1, MEX3D, IVNS1ABP, NOTCH1, MRPL57,
GCN1, LRBA, ECPAS, ARV1, B4GALT7, GALNT10, RPL35, RPS6, TTC3, NR2F6, ZNF292, MLYCD, SUSD6, EEF1D, ZZZ3, GSN, FAM162A, WBP4, ZNF397, FANCM, ATF1, PKM, CLIC4, ZFP3, GORASP2,
MIR339, POLL, EXT1, SRSF6, TP53INP1, ATG101, KMT5B, EPHB2, SMIM13, DDX59, HIPK3, ZFAND5, NUS1, ANKEF1, SPG11, RCE1, KLHL21, PBX3, KDM1B, FPGS, ANKRD44, MKS1, RCC2, POLDIP3, ATP2A2,
DGKE, CALM3, FBXW4, PPIA, VPS9D1, ZMIZ2, BSG, KLF10, SLC35A1, ACTR2, SLC12A6, P2RX5, FBXW7, PACSIN2, ATP5F1B, TBL2, PLAGL2, TRAPPC3, TSLIG3A, PSMD3, COX4I1, CTBP1, WDR43, LMO4, TUBB2A,
TSC22D2, ERN1, CDK17, PRKAG1, TBL1XR1, PIGP, RNF187, MARCKS, SCRIB, SUPT5H, VWC2, OSGIN2, PTOV1, POLG2, PNRC2, ARID1A, RAB6A, NCK1, SIK1, STYX, MAN2A2, NPEPPS, MYO1D, EEF2K, NUTF2,
COTL1, SMAD7, EMC8, ZNF25, DYNC1LI2, TXNDC15, VEGFA, ZNF395, ARFIP1, FNDC3B, SH3BGRL3, LATS1, ZNF280D, CRADD, UBP1, CAVIN3, RXYLT1, ANGPTL6, PPP1R12A, GARS1, SRF, SNORD2, RNF145, DMXL1, CCT4,
MFSD11, DUSP1, OCEL1, UROD, ARL6IP6, DRC10, UGP2, SLC25A33, PITHD1, SPTAN1, RAP2B, KMT2C, ERF, VAMP4, MAP1LC3B, SFT2D2, TMEM79, SLC35G1, LTB4R2, CMPK2, GTF2E2, CDC42EP3, AKAP9, TFEB, EGR1,
WDTC1, USO1, H4C14, MIA2, MIR2861, HIVEP2, ZNF827, AKAP10, SCAF11, DDOST, PEX7, ARHGAP10, ZNF326, ZBTB1, DNAJC7, ACSL1, IPO4, LARP1B, OSBPL3, PI4K2B, MACROD1, FCHSD2, TYSND1, CHAC1, NHLRC3,
TAB2, ITSN2, SLC44A1, L2HGDH, SSBP2, TAF4, MGAT2, PPP1R13B, MAP2K2, TLE4, SSX2IP, ARL15, BMP2K, GNA13, NOL9, CDK4, KAT6A, INSIG1, NFAT5, TTC13, TRIM32, ACTN3, HECTD3, TLE3, TNFRSF1B,
LSP1, ANKRD16, RPL18A, BCL7C, ZFAT, GRB2, HES1, HIRA, KRTAP16-1, NHLRC2, FRA10AC1, COX5A, PTP4A2, PANK2, SRSF5, RPS10, SMIM14, FBXO36, DAG1, PC, PDLIM1, CCDC134, AK3, MAPK6, CD2AP,
TLNRD1, ETV5, KIZ, EIF5B, ELL2, UBTD2, EEF2, VEZT, AP4S1, LZTS2, SFPQ, SGMS1, TPT1, GPX4, TRIM37, FAF1, MIOS, RPS6KB2, SPAG9, BLOC1S1, GRSF1, MALAT1, ZBED4, PROSER1, ESCO1,
JAK2, CAND2, ZFP91, LOC100129361, MIR24-2, DPCD, BRWD1, RO60, SCARNA2, TSPAN4, TJAP1, NDUFAF3, SSBP4, ASB2, TOR3A, BCAT2, POLDIP2, MYL12B, TWF1, ARGLU1, LIPT2, ZNF276, EIF4G2, SLC25A4, RNF138,
EGLN3, DEGS1, TBL1X, ASXL1, ZHX2, RCOR3, ARFGEF1, ZMIZ1, SLC38A12, PPP4R2, DDIT4, EI24, UBE2I, ZBTB25, LGALS1, YPEL3, MIR22HG, SOCS1, POLR2A, FRMPD1, USP6NL, CDC42, SH3GLB1, DNASE1L3, KCNH2,
ATF4, TUBA1B, SRSF1, SLC71A1, KMT2E, MRPL45, EEF1A1, TRIB1, ZFP36L2, FKBP5, DAZAP1, ALG5, PCBP1, HNRNPA0, RCAN1, ZMYM2, RAB22A, HSPA4L, YAF2, HECTD1, PRPF40A, KLF6, MTMR4, FBH1, POLM,
MIR27A, GADD45A, CTDSP2, ATRN, OLA1, MRPL34, PAFAH1B1, HMGCR, SLC22A23, TOB1, DNAJB12, ZC3H4, IL17C, SMAD2, ESYT1, PTPN4, ARID5A, EIF4EBP1, ZNF800, WTAP, PHLDA1, BOLA3, SS18, ACBD3, FGF9,
CEBPB, TTC9, VPS37A, KLF13, FAM168B, REPIN1, SMG5, LRCH4, NXT1, ATG16L2, FOXJ3, ACTB, DTWD1, CYP1B1, NR2C2, AFF4, MIX23, CCDC146, RUFY2, YY1, MARCHF8, CDC34, CYSTM1, SRSF4, DNAJB14,
RCOR2, CUEDC1, FKBP1A, FKBP3, PGS1, INTS1, PET117, SPG21, ANKRD11, CELSR3, RFX3, SMIM7, FEM1C, SLF2, TMEM87B, CDC25B, SKA3, YWHAH, SLC20A1, RAD23B, NACA, ZNF318, NUDT3, CDK13, PELI1,
NAT9, NUMBL, RAB33B, RTKN, TXNRD1, MTFR1L, MTMR12, HSP90AB1, SECISBP2L, RPS20, SEH1L, SLK, SFR1, CRY2, SLC29A1, NAMPT, MMAA, RNF19A, PXK, EXOC5, RNF7, AZI2, ACTG1, YPEL5, KDM2A,
MPC2, NAPEPLD, USP4, KPNB1, TPCN1, FAM3C, NRF1, YRDC, GPR132, GET4, GTF2B, PEDS1, ERLIN1, MAFA, NOL3, BCAP29, N4BP2, CRAT, RASSF3, GSPT1, MEF2A, NOTCH2, SETD2, CNTROB, TMEM131L,
GATM, TRIM8, NCBP2, FGD6, CHMP4B, NOL7, DNAAF2, H6PD, USP7, ZYX, SCRN1, MARCHF7, RING1, DUSP5, MIR191, USP20, SERTAD1, SNORD49A, ZNF398, ADNP, JPX, FDFT1, POLI, PPP3R1, DYRK1B,
TRERF1, SNX5, ZNF622, DENND1B, ACSL3, RGS2, MYLIP, RALA, RB1, AGPAT3, NLRC3, FAM53C, USP28, NUDT4, SETD1A, RANBP2, BTG1, SMAP2, CAPZA2, RAP1B, CDV3, TTC7A, LDHA, NANOS1, SYNRG,
PRPF40B, KHDC4, RELA, CEP95, PHLDA3, CBFA2T3, DUSP2, RNF126, TOMM20, NFE2L1, DDX11, MTMR1, BIRC6, SGPL1, TUBA1C, DCAF8, RNF103, AP5M1, RIMBP3, LAMP1, DCLRE1A, TRMT112, TIGD5, IRF2BP2, SLC25A39,
METTL21A, RALY, ASPSCR1, CAMK2D, JUNB, FAM110A, TAGLN2, RNF139, CIRBP, UBE2D1, TLE5, NR1D2, CD63, IL21R, SREBF2, SAMD8, MCL1, DCAF6, ZFP36L1, TRMT44, RHOU, ADPGK, LYSMD3, SP3, GPRC5C,
G3BP1, MIR425, UTP23, ATP1A1, VCPIP1, FNDC3A, STAG1, POLR2L, POFUT1, DAP3, COP1, UCHL5, DNMT3A, FBN1, ZNF746, CALM1, PUS7, SQSTM1, HNRNPU, ENO3, CTF1, KIAA0232, WDR47, TSPAN33, TMEM64,
MIDN, FXR1, TRAM1, PIK3R1, NR4A2, MRPL48, THBS1, CASD1, SNX18, TMEM123, CCNL1, E2F7, HMGN2, DCP1B, CLEC2D, HERPUD2, MICAL1, NHLRC4, SLC37A2, EPC2, DEAF1, PCIF1, ANKRD17, NDUFA10, SNORD43,
MRPL40, ERBB3, RPUSD4, SETD5, FTL, MYL12A, KLHL8, TNFSF15, ZC3H6, SIRT1, PPP1R14B, ERO1A, ASAH1, HYCC1, APPL1, C1GALT1, CC2D1B, ACTA2, AHCTF1, VASP, NUDT8, EIF4A2, NIBAN3, KCTD7, GIGYF2,
SLC16A1, NEIL1, HOMER1, PPIL4, EIF5, SNAI1, XTBD1, VDAC3, ARF4, FOSL2, ARL4A, LRRC8B, PCBP2, ACTR3, TMEM38A, IL17D, SMARCC1, APBB2, FBXL15, PRDX5, RPL3, VMA12, ALCAM, SLC33A1, SIAH2,
RNU11, PIEZO1, TBC1D1, ILKAP, TUBB4B, ZNF598, IKZF1, IER5L, GNG5, NAXD, COMMD2, UBC, RPL36AL, RHOF, HIF1A, ETF1, C2CD5, HNRNPH3, CPSF6, KLF7, PURB, ENC1, ERCC4, SAV1, CTNNB1,
MANF, GPBP1, AMDHD2, GABPB1, ANXA5, XBP1, GADD45B, IL6ST, DGAT1, DNAJB9, TRAPPC1, CCDC88A, RRBP1, USP12, TUBB6, SNORD49B, GNB1, AZIN1, CISD2, PTEN, SMIM20, GTF2A1, NEAT1, ATF3, ING1,
SSBP3, RPL10A, ZBTB2, ERRFI1, SHARPIN, NAB2, SAP30, P4HB, MIR3960, PAXIP1, NADK2, MGME1, CSRNP1, TDRD3, TIPARP, SLC39A10, SIRAL1, TBC1D8, TRIAP1, LZTR1, TPST2, TXNDC9, KLHL22, B3GALT4, PPP2R5B,
PRKAR1A, RNF11, SLC35D1, CCNL2, GATC, PKIA, ARID2, MAN1A2, PLK3, LRP10, ZNF367, BLNK, SRSF2, TM2D3, USP42, PDP1, OSBPL8, MFNG, H3-3B, RUFY1, SMAD3, RNU12, OST4, CSNK1A1, LSM14A,
CDK5R1, ENO1, ZGPAT, PSIP1, EDF1, FOXN2, DMAC2L, LARGE1, PTPA, SIAH1, E2F3, PDE7A, NUB1, B4GALT1, FBXL3
